chr7B5
Mus musculus, MSigDB 2026.2.Mm, positional gene sets

Ensembl 102 genes in cytogenetic band chr7B5. Note: This mapping was done with Ensembl 102 as Ensembl switched to GRCm39 with Ensembl 103 which does not as yet have cytogenetic band mappings available as of Ensembl 109.

Exact source: Ensembl 102 mouse gene annotation on the GRCm38.p6 reference chromosomes only.

Members (58):
4833421K07Rik, A230056P14Rik, Atp10a, Cyfip1, Gabra5, Gabrb3, Gabrg3, Gm10297, Gm17838, Gm17907, Gm17984, Gm17987, Gm18127, Gm18129, Gm18453, Gm18642, Gm18908, Gm19187, Gm22373, Gm22496, Gm22584, Gm23254, Gm23911, Gm24116, Gm25089,
Gm25499, Gm26097, Gm26482, Gm30196, Gm3198, Gm34121, Gm34272, Gm5596, Gm5776, Gm6226, Gm6290, Gm7367, Gm7394, Gm9367, Gm9373, Gm9375, Gm9377, Gm9962, Herc2, Luzp2, Mir6389, Nipa1, Nipa2, Oca2, Rps12l1,
Siglech, Snhg14, Snord107, Snord64, Snrpn, Snurf, Tubgcp5, Ube3a
